Compound: Double Oxidized Cysteine
Species: Homo sapiens
Database: DSigDB
Evidence: Therapeutic Target Database

Inhibitor (7):
- CRYBB1 (crystallin beta B1)
- PTPN1 (protein tyrosine phosphatase non-receptor type 1)
- CDK2 (cyclin dependent kinase 2)
- PDF (peptide deformylase, mitochondrial)
- MGAM (maltase-glucoamylase)
- PREP (prolyl endopeptidase)
- CDC25B (cell division cycle 25B)
